Organism: Homo sapiens
Source: Enrichr library lncHUB lncRNA Co-Expression
Set type: genes whose expression correlates most with the named gene across public RNA-seq samples
Resource: https://amp.pharm.mssm.edu/lnchub/

Genes (100):
- TMEM230 (transmembrane protein 230)
- C17orf75 (chromosome 17 open reading frame 75)
- SMIM7 (small integral membrane protein 7)
- ZBED8L (ZBED8 like)
- CENPBD1P (CENPB DNA-binding domain containing 1, pseudogene)
- SFT2D3 (SFT2 domain containing 3)
- WDR88 (WD repeat domain 88)
- MAGEF1 (MAGE family member F1)
- THNSL1 (threonine synthase like 1)
- ZNF599 (zinc finger protein 599)
- PFN4 (profilin family member 4)
- ETFBKMT (electron transfer flavoprotein subunit beta lysine methyltransferase)
- TMEM42 (transmembrane protein 42)
- WDR5B (WD repeat domain 5B)
- FAM218A (family with sequence similarity 218 member A)
- LIPT1 (lipoyltransferase 1)
- OSGEPL1 (O-sialoglycoprotein endopeptidase like 1)
- INO80B-WBP1 (INO80B-WBP1 readthrough (NMD candidate))
- TTC31 (tetratricopeptide repeat domain 31)
- ZNF747 (zinc finger protein 747)
- DNAJC30 (DnaJ heat shock protein family (Hsp40) member C30)
- CCDC28A-AS1 (CCDC28A antisense RNA 1)
- TTC23L (tetratricopeptide repeat domain 23 like)
- RECQL5 (RecQ like helicase 5)
- IFT27 (intraflagellar transport 27)
- DUSP28 (dual specificity phosphatase 28)
- CATSPERE (catsper channel auxiliary subunit epsilon)
- ATRAID (all-trans retinoic acid induced differentiation factor)
- KDM4D (lysine demethylase 4D)
- IFT70B (intraflagellar transport 70B)
- SLC2A11 (solute carrier family 2 member 11)
- WDCP (WD repeat and coiled coil containing)
- ARIH2OS (ARIH2 opposite strand lncRNA)
- WBP1 (WW domain binding protein 1)
- FBXO24 (F-box protein 24)
- DUS4L (dihydrouridine synthase 4 like)
- KLLN (killin, p53 regulated DNA replication inhibitor)
- PTGR2 (prostaglandin reductase 2)
- DET1 (DET1 partner of COP1 E3 ubiquitin ligase)
- SMYD5 (SMYD family member 5)
- C7orf25 (chromosome 7 open reading frame 25)
- CETN3 (centrin 3)
- ZBED11 (zinc finger BED-type containing 11)
- CNBD2 (cyclic nucleotide binding domain containing 2)
- LMAN2L (lectin, mannose binding 2 like)
- C1GALT1C1L (C1GALT1 specific chaperone 1 like)
- DNAAF10 (dynein axonemal assembly factor 10)
- PPP1R3E (protein phosphatase 1 regulatory subunit 3E)
- AGBL5 (AGBL carboxypeptidase 5)
- DNAJC19 (DnaJ heat shock protein family (Hsp40) member C19)
- STKLD1 (serine/threonine kinase like domain containing 1)
- ETAA1 (ETAA1 activator of ATR kinase)
- TMEM60 (transmembrane protein 60)
- TRIM52 (tripartite motif containing 52)
- TATDN3 (TatD DNase domain containing 3)
- SIRT5 (sirtuin 5)
- DGUOK (deoxyguanosine kinase)
- CCDC142 (coiled-coil domain containing 142)
- CEBPZOS (CEBPZ opposite strand)
- MAPDA (N6-Methyl-AMP deaminase)
- ZNF512 (zinc finger protein 512)
- ZSCAN21 (zinc finger and SCAN domain containing 21)
- C2orf42 (chromosome 2 open reading frame 42)
- ZNF691 (zinc finger protein 691)
- CFAP68 (cilia and flagella associated protein 68)
- TRMT61B (tRNA methyltransferase 61B)
- C2orf68 (chromosome 2 open reading frame 68)
- COQ7 (coenzyme Q7, hydroxylase)
- TUT1 (terminal uridylyl transferase 1, U6 snRNA-specific)
- COX7A2L (cytochrome c oxidase subunit 7A2 like)
- TRIM45 (tripartite motif containing 45)
- LRRIQ3 (leucine rich repeats and IQ motif containing 3)
- TTC32 (tetratricopeptide repeat domain 32)
- INO80B (INO80 complex subunit B)
- COA5 (cytochrome c oxidase assembly factor 5)
- PIGP (phosphatidylinositol glycan anchor biosynthesis class P)
- LCMT2 (leucine carboxyl methyltransferase 2)
- IFT70A (intraflagellar transport 70A)
- LEKR1 (leucine, glutamate and lysine rich 1)
- ZKSCAN7 (zinc finger with KRAB and SCAN domains 7)
- ZNF2 (zinc finger protein 2)
- BCDIN3D (BCDIN3 domain containing RNA methyltransferase)
- GCFC2 (GC-rich sequence DNA-binding factor 2)
- USP51 (ubiquitin specific peptidase 51)
- SLC5A2 (solute carrier family 5 member 2)
- CCDC121 (coiled-coil domain containing 121)
- MKS1 (MKS transition zone complex subunit 1)
- TIGD1 (tigger transposable element derived 1)
- TRAM1L1 (translocation associated membrane protein 1 like 1)
- FAM161A (FAM161 centrosomal protein A)
- C11orf71 (chromosome 11 open reading frame 71)
- SOX12 (SRY-box transcription factor 12)
- ZCCHC3 (zinc finger CCHC-type containing 3)
- ATP6V1E2 (ATPase H+ transporting V1 subunit E2)
- METTL25B (methyltransferase like 25B)
- METTL23 (methyltransferase 23, arginine)
- ANAPC13 (anaphase promoting complex subunit 13)
- RUSF1 (RUS family member 1)
- ZBED8 (zinc finger BED-type containing 8)
- AMN1 (antagonist of mitotic exit network 1 homolog)

Gene set: EIF2AK3-DT
